# lysosomal lumen acidification

Organism: Sus scrofa
Source: Gene Ontology annotations
Aspect: biological process
Evidence codes: IBA biological aspect of ancestor; IEA electronic annotation

Any process that reduces the pH of the lysosomal lumen, corresponding to an increase in hydrogen ion concentration.

Genes annotated directly (3):
- ATP6V1H (ATPase H+ transporting V1 subunit H): involved in, IBA
- SNAPIN (SNAP associated protein): involved in, IBA
- CLN6 (CLN6 transmembrane ER protein): involved in, IBA; IEA

Genes annotated directly: involved in, IEA (7):
- LAMP1 (lysosomal associated membrane protein 1)
- PPT1 (palmitoyl-protein thioesterase 1)
- VMA12 (vacuolar ATPase assembly factor VMA12)
- LAMP2 (lysosomal associated membrane protein 2)
- ATP6AP2 (ATPase H+ transporting accessory protein 2)
- CLN3 (CLN3 lysosomal/endosomal transmembrane protein, battenin)
- CLN5 (CLN5 intracellular trafficking protein)

Identifier: GO:0007042
Synonyms: lysosome pH reduction
Parent terms: is a vacuolar acidification
